sensory perception of smell
Homo sapiens, Harmonizome dataset GO Biological Process Annotations 2015

The series of events required for an organism to receive an olfactory stimulus, convert it to a molecular signal, and recognize and characterize the signal. Olfaction involves the detection of chemical composition of an organism's ambient medium by chemoreceptors. This is a neurological process. (Gene Ontology, GO_0007608)

Link: http://amigo.geneontology.org/amigo/term/GO:0007608
Set type: biological process

Genes (133):
- OR9G4 (olfactory receptor family 9 subfamily G member 4)
- OMP (olfactory marker protein)
- CNGA2 (cyclic nucleotide gated channel subunit alpha 2)
- OBP2B (odorant binding protein 2B)
- OR5AR1 (olfactory receptor family 5 subfamily AR member 1)
- GRM7 (glutamate metabotropic receptor 7)
- OR5F1 (olfactory receptor family 5 subfamily F member 1)
- UBR3 (ubiquitin protein ligase E3 component n-recognin 3)
- OR8K3 (olfactory receptor family 8 subfamily K member 3 (gene/pseudogene))
- OR8D4 (olfactory receptor family 8 subfamily D member 4)
- OR5L2 (olfactory receptor family 5 subfamily L member 2)
- OR5M1 (olfactory receptor family 5 subfamily M member 1)
- OR8H3 (olfactory receptor family 8 subfamily H member 3)
- OR5AC2 (olfactory receptor family 5 subfamily AC member 2)
- OR5B12 (olfactory receptor family 5 subfamily B member 12)
- OR14C36 (olfactory receptor family 14 subfamily C member 36)
- OR8K1 (olfactory receptor family 8 subfamily K member 1)
- OR8U1 (olfactory receptor family 8 subfamily U member 1)
- OR2S2 (olfactory receptor family 2 subfamily S member 2)
- NCAM2 (neural cell adhesion molecule 2)
- OR5K4 (olfactory receptor family 5 subfamily K member 4)
- OR5A1 (olfactory receptor family 5 subfamily A member 1)
- OR5M9 (olfactory receptor family 5 subfamily M member 9)
- OR10V1 (olfactory receptor family 10 subfamily V member 1)
- OR5AU1 (olfactory receptor family 5 subfamily AU member 1)
- OR5D13 (olfactory receptor family 5 subfamily D member 13)
- OR1Q1 (olfactory receptor family 1 subfamily Q member 1)
- OR6B3 (olfactory receptor family 6 subfamily B member 3)
- OR1D5 (olfactory receptor family 1 subfamily D member 5)
- OR8B4 (olfactory receptor family 8 subfamily B member 4)
- OR8U3 (olfactory receptor family 8 subfamily U member 3)
- OR5B3 (olfactory receptor family 5 subfamily B member 3)
- OR5AP2 (olfactory receptor family 5 subfamily AP member 2)
- OR5B2 (olfactory receptor family 5 subfamily B member 2)
- OR8H2 (olfactory receptor family 8 subfamily H member 2)
- OR52A5 (olfactory receptor family 52 subfamily A member 5)
- OR5H1 (olfactory receptor family 5 subfamily H member 1)
- OR5M8 (olfactory receptor family 5 subfamily M member 8)
- OR8G1 (olfactory receptor family 8 subfamily G member 1)
- OR1E1 (olfactory receptor family 1 subfamily E member 1)
- OR14J1 (olfactory receptor family 14 subfamily J member 1)
- OR5P3 (olfactory receptor family 5 subfamily P member 3)
- CNGB1 (cyclic nucleotide gated channel subunit beta 1)
- OR51B5 (olfactory receptor family 51 subfamily B member 5)
- SLC24A4 (solute carrier family 24 member 4)
- OR5D14 (olfactory receptor family 5 subfamily D member 14)
- OR51B6 (olfactory receptor family 51 subfamily B member 6)
- CNGA4 (cyclic nucleotide gated channel subunit alpha 4)
- OR52A1 (olfactory receptor family 52 subfamily A member 1)
- OR8B3 (olfactory receptor family 8 subfamily B member 3)
- OR5P2 (olfactory receptor family 5 subfamily P member 2)
- FZD2 (frizzled class receptor 2)
- GFY (golgi associated olfactory signaling regulator)
- BBS4 (Bardet-Biedl syndrome 4)
- MKKS (MKKS centrosomal shuttling protein)
- OR9I1 (olfactory receptor family 9 subfamily I member 1)
- OR5AN1 (olfactory receptor family 5 subfamily AN member 1)
- OR2M4 (olfactory receptor family 2 subfamily M member 4)
- OR5H2 (olfactory receptor family 5 subfamily H member 2)
- OR5I1 (olfactory receptor family 5 subfamily I member 1)
- OR9Q2 (olfactory receptor family 9 subfamily Q member 2)
- OR5K2 (olfactory receptor family 5 subfamily K member 2)
- ADCY3 (adenylate cyclase 3)
- OR11L1 (olfactory receptor family 11 subfamily L member 1)
- OR52D1 (olfactory receptor family 52 subfamily D member 1)
- OR5B17 (olfactory receptor family 5 subfamily B member 17)
- OR51B4 (olfactory receptor family 51 subfamily B member 4)
- OR51I2 (olfactory receptor family 51 subfamily I member 2)
- OR5K3 (olfactory receptor family 5 subfamily K member 3)
- OR5D18 (olfactory receptor family 5 subfamily D member 18)
- OR5M3 (olfactory receptor family 5 subfamily M member 3)
- OR8H1 (olfactory receptor family 8 subfamily H member 1)
- OR8K5 (olfactory receptor family 8 subfamily K member 5)
- OR5AK2 (olfactory receptor family 5 subfamily AK member 2)
- OR10A3 (olfactory receptor family 10 subfamily A member 3)
- OR8J3 (olfactory receptor family 8 subfamily J member 3)
- OR5H14 (olfactory receptor family 5 subfamily H member 14)
- NXNL2 (nucleoredoxin like 2)
- OR6C2 (olfactory receptor family 6 subfamily C member 2)
- OR51I1 (olfactory receptor family 51 subfamily I member 1)
- OR8D1 (olfactory receptor family 8 subfamily D member 1)
- GNAL (G protein subunit alpha L)
- PDE4A (phosphodiesterase 4A)
- OR51M1 (olfactory receptor family 51 subfamily M member 1)
- OR1C1 (olfactory receptor family 1 subfamily C member 1)
- OR7A5 (olfactory receptor family 7 subfamily A member 5)
- SLC6A3 (solute carrier family 6 member 3)
- DRD2 (dopamine receptor D2)
- OR6P1 (olfactory receptor family 6 subfamily P member 1)
- OR13A1 (olfactory receptor family 13 subfamily A member 1)
- OR8I2 (olfactory receptor family 8 subfamily I member 2)
- OR10Q1 (olfactory receptor family 10 subfamily Q member 1)
- OR8J1 (olfactory receptor family 8 subfamily J member 1)
- OR5J2 (olfactory receptor family 5 subfamily J member 2)
- OR8D2 (olfactory receptor family 8 subfamily D member 2)
- OR5M10 (olfactory receptor family 5 subfamily M member 10)
- OR14A16 (olfactory receptor family 14 subfamily A member 16)
- OR5H15 (olfactory receptor family 5 subfamily H member 15)
- OR8A1 (olfactory receptor family 8 subfamily A member 1)
- OR5B21 (olfactory receptor family 5 subfamily B member 21)
- B3GNT2 (UDP-GlcNAc:betaGal beta-1,3-N-acetylglucosaminyltransferase 2)
- OR5H6 (olfactory receptor family 5 subfamily H member 6)
- OR6Q1 (olfactory receptor family 6 subfamily Q member 1)
- OR5AS1 (olfactory receptor family 5 subfamily AS member 1)
- OR10W1 (olfactory receptor family 10 subfamily W member 1)
- OR5K1 (olfactory receptor family 5 subfamily K member 1)
- OR9Q1 (olfactory receptor family 9 subfamily Q member 1)
- OR2D2 (olfactory receptor family 2 subfamily D member 2)
- OR8B8 (olfactory receptor family 8 subfamily B member 8)
- OR51V1 (olfactory receptor family 51 subfamily V member 1)
- OR4D1 (olfactory receptor family 4 subfamily D member 1)
- OR10A5 (olfactory receptor family 10 subfamily A member 5)
- GRM8 (glutamate metabotropic receptor 8)
- OBP2A (odorant binding protein 2A)
- OR5L1 (olfactory receptor family 5 subfamily L member 1)
- OR6B2 (olfactory receptor family 6 subfamily B member 2)
- OR9K2 (olfactory receptor family 9 subfamily K member 2)
- BEST2 (bestrophin 2)
- OR6C3 (olfactory receptor family 6 subfamily C member 3)
- OR5D16 (olfactory receptor family 5 subfamily D member 16)
- NAV2 (neuron navigator 2)
- GJB4 (gap junction protein beta 4)
- OR8B2 (olfactory receptor family 8 subfamily B member 2)
- OR6A2 (olfactory receptor family 6 subfamily A member 2)
- OR10J1 (olfactory receptor family 10 subfamily J member 1)
- OR5W2 (olfactory receptor family 5 subfamily W member 2)
- OR5C1 (olfactory receptor family 5 subfamily C member 1)
- OR5M11 (olfactory receptor family 5 subfamily M member 11)
- TTC8 (tetratricopeptide repeat domain 8)
- OR1D2 (olfactory receptor family 1 subfamily D member 2)
- OR14I1 (olfactory receptor family 14 subfamily I member 1)
- OR5A2 (olfactory receptor family 5 subfamily A member 2)
- OR8B12 (olfactory receptor family 8 subfamily B member 12)
